Organism: Arabidopsis thaliana
Source: Gene Ontology annotations
Aspect: molecular function
Evidence codes: IDA direct assay; IEA electronic annotation; IMP mutant phenotype

Genes annotated directly (4):
- RACK1C_AT: enables, IMP PMID:25731164; IEA
- RACK1B_AT: enables, IMP PMID:25731164; IEA
- ATARCA (Transducin/WD40 repeat-like superfamily protein): enables, IMP PMID:25731164; IEA
- AT5G64730 (Transducin/WD40 repeat-like superfamily protein): enables, IDA PMID:39868123

GO term: MAP kinase scaffold activity
The binding activity of a molecule that functions as a physical support for the assembly of a multiprotein mitogen-activated protein kinase (MAPK) complex. Binds multiple kinases of the MAPKKK cascade, and also upstream signaling proteins, permitting those molecules to function in a coordinated way. Bringing together multiple enzymes and their substrates enables the signal to be transduced quickly and efficiently.
Identifier: GO:0005078
Synonyms: MAP-kinase scaffold protein activity
Parent terms: is a signaling adaptor activity; is a protein complex scaffold activity
